Set: PMC3865046 F1
Species: Homo sapiens
Database: Enrichr library PFOCR Pathways 2023
Study: PMC3865046
Set type: genes read from a pathway figure of a published paper
Resource: https://pfocr.wikipathways.org/

Genes (10):
ATR, ATRIP, CDS1, MRC1, PCNA, RBX1, RBX1-PS, SKP1, TIMELESS, TIPIN
